Transcription factor: Dmel\CG6765 (uncharacterized protein)
Species: Drosophila melanogaster
Database: TFLink, small- and large-scale evidence

Targets (1):
cpo
